Organism: Homo sapiens
Source: Harmonizome dataset DisGeNET Gene-Disease Associations
Set type: disease
Association: gene-disease associations curated from genetic association studies
Measurement: genetic association by data aggregation from genome-wide association and other genetic association studies

Genes (12):
NDUFB9 MT-CYB S100A9 COX7B S100A8 IL33R MT-ATP8 KIF20A MT-ATP6 HCCS IL33 NDUFB11

Set: Histiocytoid Cardiomyopathy
Link: https://www.disgenet.org/browser/0/1/0/C1708371
